Organism: Homo sapiens
Source: Enrichr library ENCODE Histone Modifications 2015
Set type: genes marked by a histone modification in a cell type, from ChIP-seq
Resource: http://genome.ucsc.edu/ENCODE/downloads.html

Genes (1999):
AARS1, AASDHPPT, AASS, ABCB7, ABCB8, ABCC3, ABCC5, ABCD2, ABCD3, ABHD11, ABHD13, ABHD14A, ABHD14A-ACY1, ABHD14B, ABRAXAS1, ABTB1, ACBD5, ACO1, ACOT8, ACOX1, ACP2, ACP6, ACTR5, ACY1, ACY3,
ADAM28, ADAMDEC1, ADAP2, ADAT2, ADH5, ADTRP, AFG3L2, AFMID, AGBL2, AGL, AGPS, AHCTF1, AHCYL2, AIFM1, AIMP2, AIP, AKAP7, AKIP1, AKIRIN2-AS1, AKT1S1, AKT3, ALDH18A1, ALG11, ALG12, ALG14,
ALKBH1, ALKBH3, ALKBH6, ALOX5AP, AMACR, AMMECR1L, ANAPC1, ANAPC7, ANGEL1, ANKLE1, ANKMY2, ANKRD26, ANKRD27, ANKRD34A, ANKRD52, ANKZF1, ANO10, ANO5, ANTKMT, ANXA4, AOPEP, AOX1, AP1AR, AP1G2, AP2A1,
AP3B1, AP3M1, AP5S1, APEX2, APIP, APOBEC3C, APOBEC3F, APOL6, APOO, APOOL, AQP3, AREL1, ARFGAP2, ARFGEF1, ARGFXP2, ARHGAP10, ARHGAP21, ARHGAP24, ARHGAP27, ARHGEF6, ARID3B, ARID5B, ARIH2, ARK2N, ARL15,
ARL2, ARL2-SNX15, ARL2BP, ARL4A, ARL4D, ARL5B, ARMC7, ARMCX4, ARSD, ASB8, ASCL2, ASF1B, ASH2L, ASMT, ASPSCR1, ATAD5, ATE1, ATF5, ATF6, ATG10, ATG4C, ATG9A, ATM, ATOSA, ATP1B3,
ATP2C1, ATP5MC1, ATP5MK, ATP6V1E1, ATP7A, ATRX, ATXN2L, AURKAIP1, AZU1, B3GALNT2, B3GALT2, B3GAT3, B4GALT4, B4GALT6, BAG2, BAG3, BAP1, BATF2, BBLN, BBS4, BBS7, BBS9, BCAS2, BCAS3, BCAT2,
BCO2, BCR, BICDL3P, BICRA, BICRAL, BIN2, BIN3-IT1, BIRC3, BLM, BLOC1S5, BLOC1S5-TXNDC5, BMI1, BMS1P4, BOD1L1, BORCS8, BORCS8-MEF2B, BPGM, BPI, BPNT1, BRF1, BRIP1, BRIX1, BRMS1, BSCL2, BTAF1,
BTBD10, BTD, BTK, BTN2A3P, BTN3A3, BUD13, BUD23, BUD31, BYSL, C10orf105, C11ORF48, C15orf40, C16orf46, C16orf95, C17orf58, C19orf25, C19orf47, C1GALT1, C1orf162, C1orf174, C1orf53, C1QBP, C1R, C21orf91, C2orf68,
C4BPA, C4orf33, C5orf34, C6orf89, C8G, C8orf33, C9orf78, CA5B, CACFD1, CAD, CALCOCO1, CALM3, CAMK2D, CAMKMT, CAND1, CASTOR1, CATSPERE, CAVIN3, CBFA2T2, CBLL1, CBR1, CBX1, CBX7, CC2D2B, CCDC124,
CCDC13, CCDC15, CCDC150, CCDC163, CCDC167, CCDC169, CCDC169-SOHLH2, CCDC17, CCDC171, CCDC174, CCDC180, CCDC25, CCDC28B, CCDC43, CCDC9, CCL22, CCL3, CCNT2, CCNYL1, CCT6A, CCT6A2P, CCT6B, CCZ1B, CD200R1, CD209,
CD22, CD226, CD300C, CD52, CD72, CD99P1, CDC14A, CDC20B, CDHR2, CDK11A, CDK11B, CDK2, CDKL3, CDKN2B, CDPF1, CEACAM3, CEBPE, CEBPZ, CECR2, CENPH, CENPP, CENPU, CEP104, CEP162, CEP19,
CEP290, CEP83, CERS5, CES1P1, CES2, CES3, CETN3, CFAP20DC, CFAP210, CFAP36, CHAC1, CHAC2, CHAF1A, CHCHD1, CHCHD10, CHCHD5, CHD4, CHFR, CHIC1, CHLSN, CHMP6, CHST12, CHTOP, CHUK, CIAO2B,
CIAPIN1, CILK1, CIMIP5, CIP2A, CIPC, CISH, CIT, CLCN3, CLCN4, CLEC10A, CLEC17A, CLIC2, CLP1, CLPTM1L, CLYBL, CMC1, CMPK2, CMSS1, CNN2, CNNM2, CNPY4, COA7, COG1, COG8, COIL,
COMMD3, COMMD3-BMI1, COMMD4, COMMD6, COPB2, COPG1, COPS2, COPS3, COPS7B, COPZ1, COQ10A, COQ3, COQ9, CORO1B, COX11, COX7A2, CPA6, CPOX, CPSF3, CREB1, CRELD1, CRIPT, CRTC1, CRTC3, CRYBB1,
CRYZ, CSE1L, CSF1, CSF2RB, CSNK1E, CSTF2, CTR9, CTSO, CTU1, CUL7, CUL9, CWC15, CWF19L2, CXCL2, CXCR1, CXorf38, CXorf58, CYB5A, CYB5D2, CYFIP1, CYFIP2, CYP2U1, CYP4V2, CZIB, DAAM1,
DACH1, DBF4B, DBI, DCAF1, DCUN1D5, DCXR, DDHD2, DDIT4, DDO, DDX10, DDX11L2, DDX31, DDX49, DDX5, DDX50, DDX54, DDX59, DDX6, DEDD, DELE1, DENND1B, DENND1C, DET1, DFFA, DFFB,
DGCR6, DGCR6L, DHFR, DHRS4, DHTKD1, DHX35, DIPK1A, DMAP1, DMXL1, DNAAF9, DNAH7, DNAI3, DNAJA3, DNAJB2, DNAJC14, DNAJC18, DNAJC19, DNAJC28, DNAJC30, DNAL1, DOCK4, DOLK, DONSON, DORIP1, DPH5,
DPP9, DPY19L4, DPY30, DRAM1, DRC4, DSCC1, DSN1, DSTN, DTD2, DTWD1, DTWD2, DUS1L, DUS2, DYNC2H1, DYNLRB1, DYNLRB2, DZIP3, ECD, ECHS1, ECI2, ECSIT, EDC3, EDC4, EDEM2, EEF1AKMT2,
EEPD1, EFCAB7, EFHD1, EFNA4, EGOT, EID2, EID2B, EID3, EIF2B1, EIF3F, EIF3H, EIF5, ELAC2, ELL3, ELMOD2, ELOF1, ELP4, EMC4, EMC6, EMG1, EMP1, ENDOG, ENGASE, ENTREP3, EPB41L2,
EPS8, EPS8L1, ERAL1, ERBB2, ERCC3, ERCC6, ERCC6L2, ERG28, ERH, ERICH6, ERLN, ERMAP, ERMARD, ERMP1, ESCO2, ESRRA, ETFBKMT, ETFRF1, EXO5, EXOC3, EXOC6B, EXOC7, EXOSC2, EXOSC4, EXPH5,
F13A1, FAF1, FAM114A2, FAM124B, FAM13A, FAM149B1, FAM156A, FAM161B, FAM168A, FAM168B, FAM185A, FAM199X, FAM227B, FAM229B, FAM234B, FAM3A, FAM86C1P, FAM86HP, FAM90A1, FAN1, FANCC, FANCF, FANCI, FANK1, FAXDC2,
FBF1, FBL, FBXL17, FBXL18, FBXL20, FBXO10, FBXO22, FBXO43, FBXO45, FBXW8, FCF1, FCSK, FDPS, FDX2, FECH, FER1L6-AS1, FERRY3, FFAR4, FHIT, FKBP9, FKRP, FKTN, FLVCR1-DT, FMC1, FMO4,
FMO5, FOXO4, FOXRED2, FPGS, FRG1, FSD1L, FTCDNL1, FTH1, FTO, FUBP3, FUNDC1, FXR2, FZD3, GAB1, GALE, GALNT10, GALNT11, GARIN5A, GATB, GBA1, GBP4, GCN1, GCSAM, GDI1, GEMIN2,
GEMIN4, GEMIN8, GET1, GET3, GFER, GGCT, GGH, GGPS1, GLA, GLIPR1L2, GLMN, GLRX, GLYCTK, GMCL1, GMPPA, GMPPB, GNB1L, GNG7, GNL3L, GNPTG, GOLIM4, GON7, GOSR2, GPA33, GPAA1,
GPALPP1, GPAM, GPATCH2, GPATCH4, GPATCH8, GPKOW, GPR108, GPR155, GPR34, GPS2, GSS, GSTA4, GSTCD, GSTM4, GSTO2, GTF2F1, GTF2H1, GTF2H2C, GTF2H2C_2, GTF2H3, GTF2H5, GTF2I, GTF3C4, GTPBP4, GUCY1A1,
GUSBP1, H2AC8, H2BC11, H2BC14, H2BC18, H2BC21, H2BC26, H2BC6, H3C12, H3C13, H4C3, H4C8, H4C9, HAAO, HACL1, HAMP, HAUS6, HAUS7, HCAR2, HCG25, HDAC1, HDAC5, HDHD2, HEATR1, HEATR5A,
HECTD1, HELB, HEMK1, HENMT1, HERC3, HERC5, HEXD, HIBADH, HIF1AN, HIGD2B, HIRIP3, HLA-DPB2, HLA-L, HLCS, HMCES, HMOX1, HNRNPA1L2, HNRNPH2, HOMEZ, HOOK3, HPGDS, HPS5, HSD17B10, HSFY1P1, HSPA14,
HSPA6, HTR3D, ICAM1, ICAM4, ICE1, ID2, ID3, IDE, IDH3A, IDH3B, IDUA, IFI44L, IFIT2, IFITM3, IFNAR1, IFNB1, IFT122, IFT172, IFT22, IFT52, IFT70B, IFTAP, IGF2BP2-AS1, IKZF4, IL10,
IL18RAP, IL1RAP, IL27, IL2RG, ILF2, ING4, INGX, INO80, INO80D, INPP5B, INTS12, INTS5, IPO11, IPO13, IQCC, ISCA1, ISCA2, ISG15, ITGB1BP2, ITGB3BP, IWS1, JADE2, JAZF1-AS1, JDP2, JMJD4,
JMJD6, JRKL, KAT7, KATNAL2, KATNIP, KBTBD6, KCMF1, KCNE3, KCNJ2-AS1, KCNQ1OT1, KCTD11, KCTD13, KCTD5, KDM6B, KHDC4, KIAA0753, KIAA1958, KICS2, KIF18A, KIF1C, KIF20B, KLC1, KLHDC1, KLHDC3, KLHDC4,
KLHDC8B, KLRG1, KMT5B, KPNA5, KPTN, LACC1, LAMB2, LAMTOR2, LARP1B, LARS1, LARS2, LAS1L, LAT, LCLAT1, LDAF1, LEKR1, LENG1, LENG9, LEO1, LETMD1, LHPP, LIG4, LILRA3, LILRB3, LIN37,
LIN52, LIN7C, LINC00265, LINC00299, LINC00339, LINC00471, LINC00954, LINC01138, LINC01465, LINC02870, LINC02915, LLPH, LMF2, LMNTD2, LOC100009676, LOC100128361, LOC100128822, LOC100130298, LOC100130451, LOC100131089, LOC100131347, LOC100131496, LOC100132352, LOC100132707, LOC100133612,
LOC100134868, LOC100272217, LOC100286793, LOC100288181, LOC100289341, LOC100289495, LOC100499227, LOC100499484, LOC100505666, LOC100505681, LOC100505687, LOC100505702, LOC100505894, LOC100506012, LOC100506023, LOC100506046, LOC100506385, LOC100507053, LOC100507240, LOC100507299, LOC100507462, LOC100507589, LOC100507632, LOC149837, LOC151475,
LOC154761, LOC253039, LOC257396, LOC283104, LOC283143, LOC283335, LOC283663, LOC284023, LOC284385, LOC284408, LOC284751, LOC285074, LOC338758, LOC339290, LOC339803, LOC386758, LOC387723, LOC388553, LOC389705, LOC391322, LOC400604, LOC400752, LOC401588, LOC401980, LOC439994,
LOC440028, LOC440288, LOC441242, LOC442421, LOC541471, LOC550643, LOC595101, LOC641298, LOC641467, LOC645513, LOC646999, LOC648987, LOC653653, LOC728190, LOC728558, LOC728730, LOC728752, LOC729506, LOC729852, LOC730091, LOC730102, LPAR1, LPCAT3, LPP-AS2, LRBA,
LRIF1, LRP12, LRR1, LRRC28, LRRC42, LRRC46, LRRC49, LRRC70, LSM10, LSM3, LTN1, LY9, LYPLA2, LYRM7, LYSMD1, LYSMD4, MACO1, MAGED1, MAGEF1, MAGEH1, MAK16, MALT1, MAMLD1, MAN1B1, MAN1C1,
MAN2C1, MANSC1, MAP3K13, MAP4K5, MAPKAPK3, MAPKBP1, MAPRE3, MARCHF2, MARCHF3, MARCHF6, MARK2P9, MAZ, MBOAT4, MCCC2, MCMDC2, MDN1, ME2, MEA1, MEAK7, MECR, MED16, MED20, MED25, MED26, MED28,
MED6, MEF2A, MEGF8, MERTK, MEST, METTL15, METTL18, METTL23, METTL25, METTL25B, METTL27, MFAP3, MGC72080, MIMS1, MIPEP, MIR155HG, MIR17HG, MIR188, MIR1914, MIR223, MIR3184, MIR3198-1, MIR3649, MIR3692, MIR3936HG,
MIR3941, MIR423, MIR4443, MIR4498, MIR4513, MIR4676, MIR4741, MIR4769, MIR505, MIR564, MIR641, MIR647, MIS18A, MITF, MKS1, MLF1, MLLT3, MLX, MMAA, MMAB, MMACHC, MMP25, MOCS2, MOCS3, MOGS,
MOK, MON2, MORC2-AS1, MOSMO, MOSPD3, MPI, MRI1, MRM1, MRM3, MRNIP, MROCKI, MRPL1, MRPL10, MRPL11, MRPL15, MRPL17, MRPL20, MRPL37, MRPL39, MRPL43, MRPL45P2, MRPL47, MRPL52, MRPS11, MRPS12,
MRPS14, MRPS18A, MRPS21, MRPS27, MRPS35, MSANTD4, MSH6, MT1E, MT1F, MT1X, MTERF1, MTERF2, MTFMT, MTFR2, MTG2, MTHFSD, MTMR12, MTO1, MTOR, MTRF1, MTVR2, MTX3, MVB12A, MVD, MVK,
MXD4, MYBBP1A, MYBPHL, MYLK-AS1, MYO10, MYO9A, MYORG, MYPOP, MZT2B, NAA60, NADSYN1, NAGLU, NANP, NAPEPLD, NAPRT, NAPSB, NARS2, NAT10, NAXE, NBAS, NCBP1, NCOA2, NCOA7, NDUFA12, NDUFA13,
NDUFA5, NDUFA7, NDUFA9, NDUFAF1, NDUFAF5, NDUFAF7, NDUFB9, NDUFS5, NECAB3, NECAP1, NEK1, NEK8, NET1, NEU1, NFATC2IP, NFRKB, NFXL1, NGDN, NHLRC1, NIBAN3, NICN1, NICOL1, NIPA1, NKAPL, NKG7,
NKRF, NMD3, NME1, NMNAT1, NMT1, NOL11, NOL8, NOP53, NPEPL1, NPHP1, NPM3, NQO1, NR1H2, NSDHL, NSL1, NSMCE3, NSUN5, NSUN6, NTPCR, NUBPL, NUCB2, NUCLEOLIN, NUDCD3, NUDT16L1, NUDT16L2P,
NUDT18, NUDT4, NUDT4B, NUDT9, NUF2, NUFIP1, NUP107, NUP133, NUP153, NUP188, NUP88, NVL, NXPE3, NXT1, OASL, OCEL1, ODC1, ODF2L, OFD1, OGFOD1, OLA1, OLR1, ORC1, OSBPL7, OSTM1,
OTUB2, P3H1, PACRGL, PAFAH1B3, PAK1, PAK4, PALS1, PAM, PANK3, PANK4, PAQR3, PARK7, PARP15, PARP16, PARPBP, PARS2, PASK, PAXBP1-AS1, PCED1A, PCED1B, PCYOX1, PDCD6, PDCD7, PDCL3, PDE7B,
PDGFC, PDK1, PDP1, PDSS1, PDXDC2P, PEA15, PECR, PELO, PET100, PEX10, PEX11A, PEX12, PEX13, PEX26, PEX3, PEX7, PFDN1, PFKFB3, PGLS, PHB2, PHETA1, PHF10, PHF7, PHOSPHO2, PHOSPHO2-KLHL23,
PI4KA, PIGA, PIGF, PIGM, PIGP, PIGX, PIK3IP1, PIK3R3, PIK3R6, PIKFYVE, PILRB, PIM2, PIN1, PIN4, PINX1, PIP4K2C, PITPNB, PITPNC1, PKIA, PKIG, PKN2, PLA2G12A, PLA2G4C, PLBD2, PLCXD2,
PLD3, PLD4, PLEKHM3, PLIN2, PLK4, PLOD1, PLOD3, PLPP7, PMEL, PMS2, PMS2P5, PNPT1, PNRC2, POFUT4, POGLUT1, POLA1, POLD2, POLDIP2, POLE2, POLE4, POLR1E, POLR1G, POLR1H, POLR2I, POLR2J,
POLR2J3, POLR2J4, POLR2K, POLR2L, POLR3A, POLR3GL, POLR3K, POM121C, POMZP3, POP1, POP4, POP5, POP7, PPCS, PPFIBP1, PPIL3, PPP1R13L, PPP1R16B, PPP1R3F, PPP1R3G, PPP1R42, PPP1R7, PPP2CB, PPP2R3C, PPP2R5D,
PPP5C, PRC1, PRELID1, PRELID2, PREPL, PRH1-PRR4, PRIM2, PRKAR2A, PRKCH, PRKCI, PRKN, PRKRIP1, PRMT1, PRMT3, PRORSD1P, PROSER1, PROSER2, PROX2, PRPF31, PRPF38A, PRPF6, PRPS1, PRPSAP2, PRR14, PSIP1,
PSMB3, PSMC4, PSMC5, PSMD13, PSMD5, PTCD2, PTGS1, PTGS2, PTK6, PTPDC1, PTPN18, PTPN4, PUS1, PUS7, PWP1, PYCR2, PYGB, PYHIN1, PYROXD2, QARS, QPCTL, QRICH1, QRSL1, QTRT1, R3HDM4,
RAB11B, RAB23, RAB28, RABEP1, RABGEF1, RAD1, RAD17, RAD51C, RAD52, RAD54B, RAD9A, RAET1E, RALGAPA1, RAMAC, RANBP2, RASA1, RASGEF1B, RBBP4, RBBP7, RBBP8, RBIS, RBM34, RBM39, RBM4, RBM42,
RBM48, RBM7, RBMX2, RCAN3, RCAN3AS, RCN1, REEP3, RELB, RETREG1, RETREG3, REX1BD, RGS5, RHEBL1, RHOT2, RHOV, RHPN1-AS1, RIC8B, RIDA, RIN1, RING1, RMDN3, RMRP, RNASE2, RNASEH1, RND1,
RNF121, RNF123, RNF170, RNF187, RNF20, RNF217-AS1, RNF25, RNF32, RNF32-DT, RNGTT, RNLS, RNMT, RNU11, ROCK1P1, ROCK2, RPA1, RPAP2, RPF2, RPIA, RPL18, RPL22, RPL23A, RPL26, RPL4, RPL7L1,
RPP25L, RPP40, RPPH1, RPS12, RPS2, RPS21, RPS25, RPS28, RPS6KB1, RPUSD2, RPUSD3, RPUSD4, RRM2, RRP15, RRP36, RRP7BP, RSAD2, RSPRY1, RSRC2, RSU1, RTL10, RTL8A, RTL8C, RTN4IP1, RTTN,
RUFY1, RUFY3, S100A13, SAC3D1, SAMSN1, SAMTOR, SANBR, SASH1, SASS6, SAYSD1, SBF1, SC5D, SCLT1, SCLY, SCN11A, SCNM1, SCRN2, SDF2, SDF2L1, SDHC, SDHD, SDS, SEC23A, SEC61B, SEC61G,
SECTM1, SEH1L, SELENOW, SEMA3A, SEMA6B, SENP2, SENP7, SEPTIN10, SEPTIN7P2, SEPTIN7P9, SERAC1, SESTD1, SETD4, SETD6, SETD7, SF3B2, SFTPD, SGMS1, SGO2, SH3BGR, SHARPIN, SHOC2, SHPRH, SIDT1, SIDT2,
SIGLEC6, SIPA1L3, SIRAL1, SIRPD, SIRT1, SIRT2, SIRT4, SIRT5, SKA3, SLA2, SLAMF6, SLAMF7, SLC10A3, SLC10A7, SLC12A2-DT, SLC15A2, SLC16A1, SLC18B1, SLC19A2, SLC20A2, SLC25A12, SLC25A14, SLC25A43, SLC25A46, SLC25A6,
SLC26A6, SLC27A4, SLC29A3, SLC2A12, SLC2A13, SLC30A6, SLC30A7, SLC30A9, SLC35E2B, SLC35E3, SLC35G1, SLC38A10, SLC38A9, SLC39A8, SLC39A9, SLC41A1, SLC43A1, SLC5A3, SLC66A3, SLC68A1, SLC9A6, SLC9B1, SLEAR, SLFN13, SLIRP,
SMAD7, SMAP1, SMARCE1, SMC5, SMIM13, SMIM20, SMIM26, SMOX, SMPD1, SMS, SMTN, SMYD2, SMYD4, SNAPC1, SNF8, SNORA21, SNORA52, SNORA57, SNORA61, SNORA67, SNORA71A, SNORD111B, SNORD11B, SNORD16, SNORD18B,
SNORD21, SNORD27, SNORD60, SNORD70, SNRNP25, SNRNP27, SNRNP48, SNX12, SNX14, SNX24, SNX8, SOCS5, SOCS6, SP140L, SPA17, SPAG4, SPAG5, SPAG5-AS1, SPATA24, SPATA32, SPATA4, SPATA7, SPATS2, SPC24, SPEF2,
SPICE1, SPIDR, SPIN2B, SPIN3, SPMIP4, SPNS3, SPRYD3, SPSB3, SPTAN1, SPTLC1, SPTY2D1, SQLE, SRCAP, SRP14, SRXN1, SSH2, ST3GAL3, ST3GAL5, ST6GALNAC2, ST7-OT4, STAG3L3, STAG3L4, STARD5, STEAP4, STIL,
STK11IP, STK26, STK36, STRADA, STX4, STXBP4, STYX, SUGT1, SULT1C4, SUMO1P1, SUOX, SUPT16H, SUPT3H, SUPT6H, SUZ12, SYF2, SYNCRIP, SYNJ1, TAB3, TADA2A, TAF13, TAF1A, TAF3, TAF4B, TAF6L,
TAF7, TARBP2, TARS2, TASP1, TATDN1, TATDN3, TBC1D19, TBC1D7, TBC1D8, TBC1D8B, TBC1D9B, TBCD, TBCE, TBL3, TCEAL4, TCEANC, TCOF1, TCTN1, TDG, TEFM, TELO2, TEPSIN, TESK2, TGFB1, THADA,
THAP10, THAP3, THNSL1, THOC5, THSD1P1, THUMPD3, THYN1, TICAM2, TICRR, TIGAR, TIGD4, TIGD6, TIMELESS, TIMM17A, TIMM21, TIMM22, TIMM44, TIMM8B, TIMM9, TLE5, TM4SF4, TM7SF3, TMCO1, TMEM106B, TMEM107,
TMEM141, TMEM143, TMEM147, TMEM14B, TMEM150A, TMEM161B, TMEM169, TMEM177, TMEM183A, TMEM183BP, TMEM184B, TMEM198B, TMEM202, TMEM208, TMEM230, TMEM243, TMEM250, TMEM256, TMEM256-PLSCR3, TMEM42, TMEM50A, TMEM67, TMEM8B, TMEM9, TMEM94,
TMPO, TMPPE, TMT1B, TMTC2, TMTC3, TMUB1, TMX2, TMX2-CTNND1, TMX4, TNFAIP6, TNFRSF14, TNFRSF1B, TNFSF4, TOB2P1, TOE1, TOMM40, TOMM6, TOMM7, TONSL, TOX4, TP53BP1, TP53I13, TP53TG1, TPRG1L, TPRKB,
TRAF3, TRAP1, TRAPPC2, TRAPPC2B, TRAPPC4, TRIM21, TRIM3, TRIM32, TRIM37, TRIM5, TRIM61, TRIP11, TRMT10C, TRMT11, TRMT13, TRMT44, TRMT61A, TRMT61B, TRNAU1AP, TRPM7, TSEN2, TSEN34, TSNARE1, TSPAN16, TSPAN17,
TSPYL2, TSPYL4, TSR2, TSR3, TTC13, TTC21B, TTC23, TTC27, TTC28-AS1, TTC3, TTC38, TTC8, TTF1, TTF2, TTLL5, TTPAL, TUBG1, TUBGCP4, TUBGCP5, TUFT1, TWF1, TWNK, TWSG1, TXK, TXNDC11,
TYK2, TYW1B, TYW2, TYW5, UAP1, UBAC1, UBAP2, UBE2D4, UBE2E2, UBE2E3, UBE2G2, UBE2I, UBL5, UBL7, UBR1, UBR7, UBTD1, UBXN8, UEVLD, UFSP2, UGGT2, ULBP1, ULK4, UNC13B, UNC13D,
UNK, UQCC6, UQCR10, UQCRC2, USE1, USF3, USP2, USP22, USP34, USP45, USP46, USP5, USP51, USP53, USP6NL, USP9X, UTP14A, UTP25, VAMP1, VAMP2, VAMP3, VBP1, VCF1, VCF2, VCPKMT,
VIRMA, VMA12, VPS13B, VPS16, VPS33A, VPS4A, VPS50, VRK2, VRK3, VTA1, WARS2, WASHC2A, WASHC2C, WBP11, WBP2NL, WDR18, WDR31, WDR4, WDR45, WDR48, WDR5B, WDR70, WDR81, WDR93, WDSUB1,
WIPF2, WSB2, WWC2, XAB2, XPC, XRCC2, XTBD1, XYLB, YAE1, YARS1, YJU2, ZBED3, ZBED8, ZBED8L, ZBTB18, ZBTB20, ZBTB24, ZBTB4, ZBTB44, ZBTB5, ZC3H12C, ZC3H3, ZCCHC7, ZDHHC5, ZDHHC6,
ZDHHC8, ZFAND2B, ZFP3, ZFP30, ZFTRAF1, ZHX1-C8orf76, ZHX2, ZKSCAN8, ZMAT3, ZMPSTE24, ZNF101, ZNF107, ZNF132, ZNF133, ZNF134, ZNF14, ZNF141, ZNF142, ZNF155, ZNF165, ZNF174, ZNF175, ZNF18, ZNF215, ZNF222,
ZNF223, ZNF225, ZNF226, ZNF227, ZNF234, ZNF248, ZNF250, ZNF256, ZNF257, ZNF266, ZNF271P, ZNF283, ZNF284, ZNF3, ZNF302, ZNF319, ZNF32, ZNF322, ZNF324B, ZNF331, ZNF333, ZNF337, ZNF33A, ZNF343, ZNF346,
ZNF37BP, ZNF385A, ZNF391, ZNF397, ZNF408, ZNF419, ZNF420, ZNF426, ZNF43, ZNF433, ZNF440, ZNF442, ZNF443, ZNF451, ZNF461, ZNF470, ZNF473CR, ZNF480, ZNF484, ZNF490, ZNF491, ZNF500, ZNF501, ZNF503-AS2, ZNF510,
ZNF519, ZNF527, ZNF528, ZNF530, ZNF543, ZNF544, ZNF546, ZNF547, ZNF559-ZNF177, ZNF561, ZNF564, ZNF565, ZNF566, ZNF568, ZNF57, ZNF571, ZNF572, ZNF573, ZNF577, ZNF579, ZNF582, ZNF585B, ZNF586, ZNF600, ZNF605,
ZNF613, ZNF614, ZNF615, ZNF619, ZNF620, ZNF629, ZNF639, ZNF658, ZNF660, ZNF674, ZNF682, ZNF684, ZNF696, ZNF702P, ZNF703, ZNF709, ZNF71, ZNF718, ZNF726, ZNF749, ZNF773, ZNF782, ZNF783, ZNF785, ZNF79,
ZNF791, ZNF792, ZNF799, ZNF8, ZNF808, ZNF823, ZNF829, ZNF83, ZNF830, ZNF837, ZNF839, ZNF843, ZNF845, ZNF862, ZNHIT1, ZNHIT6, ZP3, ZRANB3, ZSCAN21, ZSCAN30, ZSCAN32, ZSCAN9, ZSWIM2, ZXDA

Set: H3K27ac CD14-positive monocyte hg19
